# vasculature of pelvic urethra of female

Organism: Mus musculus
Source: Alliance of Genome Resources curated wild-type expression
Aspect: anatomical structure

Genes expressed here (20):
- Axin2 (axin 2): (TS25, RNA in situ)
- Cd34 (CD34 antigen): (TS27, RNA in situ); (TS25, RNA in situ)
- Ctnnb1 (catenin beta 1): (TS25, immunohistochemistry) PMID:21936019
- Dnmt1 (DNA methyltransferase 1): (TS25, RNA in situ) PMID:21905163; (TS25, RNA in situ); 1 more
- Dnmt3a (DNA methyltransferase 3A): (TS25, RNA in situ) PMID:21905163; (TS25, RNA in situ)
- Dnmt3b (DNA methyltransferase 3B): (TS25, RNA in situ) PMID:21905163; (TS25, RNA in situ); 1 more
- Eaf2 (ELL associated factor 2): (TS25, RNA in situ) PMID:21905163; (TS25, RNA in situ)
- Ets1 (Ets proto-oncogene 1, transcription factor): (TS25, RNA in situ) PMID:21905163; (TS25, RNA in situ)
- Itga6 (integrin alpha 6): (TS25, RNA in situ) PMID:21905163; (TS25, RNA in situ)
- Jag1 (jagged 1): (TS25, RNA in situ) PMID:21905163; (TS25, RNA in situ)
- Kdm1a (lysine (K)-specific demethylase 1A): (TS26, RNA in situ); (TS25, RNA in situ) PMID:21905163; 2 more
- Kdr (kinase insert domain protein receptor): (TS25, RNA in situ) PMID:21905163; (TS25, RNA in situ); 1 more
- Mlh1 (mutL homolog 1): (TS25, RNA in situ) PMID:23920106; (TS28, RNA in situ) PMID:23920106
- Pdgfrb (platelet derived growth factor receptor, beta polypeptide): (TS25, RNA in situ); (TS25, RNA in situ) PMID:21905163
- Pms2 (PMS1 homolog2, mismatch repair system component): (TS28, RNA in situ) PMID:23920106; (TS25, RNA in situ) PMID:23920106
- Rac1 (Rac family small GTPase 1): (TS25, RNA in situ); (TS25, RNA in situ) PMID:21905163
- Rgs5 (regulator of G-protein signaling 5): (TS25, RNA in situ) PMID:21905163; (TS25, RNA in situ)
- Wnt1 (WNT family member 1): (TS25, RNA in situ)
- Wnt16 (WNT family member 16): (TS25, RNA in situ)
- Zeb2 (zinc finger E-box binding homeobox 2): (TS25, RNA in situ)

Identifier: EMAPA:32283
Parent terms: part of pelvic urethra of female
